Set: Mesenchymal Stem cell:Breast
Species: Homo sapiens
Database: Enrichr library CellMarker Augmented 2021
Set type: marker genes of a cell type
Resource: http://biocc.hrbmu.edu.cn/CellMarker/

Genes (99):
IGFBP4 PLAT EHD2 EMILIN1 COL12A1 COL6A1 COL6A2 SRPX2 COPZ2 ISLR TGFB1I1 ADAMTSL1 LOXL2 SRPX ANGPTL2 EPAS1 CDH11 FAM180A NNMT ROBO4 LOX C1QTNF5 MMP2 RHOJ TIMP2
LTBP2 COL5A3 SYNPO PDGFRA TGFBI NT5E COL4A1 C1R MMP14 THY1 FSTL1 PAMR1 HTRA1 FBN1 BGN EFEMP2 MRGPRF PXDC1 DKK3 PDGFRB THBS2 DDR2 COL16A1 LAMA4 CAV1
CD248 GAS6 TIMP3 LUM SERPINE1 EMP1 IGFBP6 COL5A1 POSTN PDCD1LG2 ITGBL1 COL5A2 ADGRL4 ENG SSC5D TPM2 IGFBP7 TNS2 COX7A1 LAMA2 COL6A3 MYL9 COL4A2 TEK COL1A1
FN1 CCDC80 CYBRD1 COL1A2 IGFBP3 PRRX1 VEGFC C1QTNF1 DCN HSPB6 OLFML3 C1S CLEC14A SPARC AXL TAGLN ECM1 HEG1 FAP COL3A1 CSPG4 MEDAG PLSCR4 PODN
